# glutathione transferase activity

Organism: Rattus norvegicus
Source: Gene Ontology annotations
Aspect: molecular function
Evidence codes: EXP inferred from experiment; IBA biological aspect of ancestor; IDA direct assay; IEA electronic annotation; ISO sequence orthology; ISS sequence or structural similarity; TAS traceable author statement

Catalysis of the reaction: RX + glutathione = an S-substituted glutathione + a halide anion + H+.

Genes annotated directly (25):
- Alox5ap (arachidonate 5-lipoxygenase activating protein): enables, IBA
- Gsta1 (glutathione S-transferase alpha 1): enables, IDA PMID:17112229; IEA; ISS; IBA; 1 more
- Gsta2 (glutathione S-transferase alpha 2): enables, IDA PMID:10751412; EXP PMID:11119643; IDA PMID:15152091; IDA PMID:17112229; 4 more
- Gsta3 (glutathione S-transferase alpha 3): enables, IEA; IBA
- Gsta4 (glutathione S-transferase alpha 4): enables, IEA; IBA; ISO
- Gsta5 (glutathione S-transferase alpha 5): enables, IDA PMID:17112229; IEA; ISS; IBA; 1 more
- Gsta6 (glutathione S-transferase alpha 6): enables, IEA; ISS; IBA
- Gstk1 (glutathione S-transferase kappa 1): enables, IDA PMID:12720545; EXP PMID:14717589; IDA PMID:1883325; IEA; 2 more
- Gstm1 (glutathione S-transferase mu 1): enables, IDA PMID:10229687; IDA PMID:17112229; EXP PMID:8110735; EXP PMID:8664265; 3 more
- Gstm2 (glutathione S-transferase mu 2): enables, IDA PMID:17112229; TAS PMID:3020050; IEA; ISS; 2 more
- Gstm5 (glutathione S-transferase, mu 5): enables, IDA PMID:9545290; IEA; IBA; ISO
- Gstm5l (glutathione S-transferase, mu 5-like): enables, IEA; ISO
- Gstm7 (glutathione S-transferase, mu 7): enables, IEA; ISS; IBA
- Gstp3 (glutathione S-transferase pi 3): enables, IEA; IBA
- Gstt1 (glutathione S-transferase theta 1): enables, IDA PMID:12588193; IDA PMID:20097269; IEA; IBA; 1 more
- Gstt2 (glutathione S-transferase theta 2): enables, IDA PMID:12038961; IDA PMID:2114406; IEA; IBA; 1 more
- Gstt4 (glutathione S-transferase, theta 4): enables, IEA; ISS; IBA
- Gstz1 (glutathione S-transferase zeta 1): enables, IEA; IBA; ISO
- Hpgds (hematopoietic prostaglandin D synthase): enables, EXP PMID:9323136; IEA; IBA; ISO
- Ltc4s (leukotriene C4 synthase): enables, IBA
- Mgst1 (microsomal glutathione S-transferase 1): enables, EXP PMID:11106493; EXP PMID:16314419; TAS PMID:16806268; IDA PMID:7173206; 3 more
- Mgst2 (microsomal glutathione S-transferase 2): enables, IDA PMID:14637132; IEA; IBA; ISO
- Mgst3 (microsomal glutathione S-transferase 3): enables, IBA; ISO
- Mgst3l1 (microsomal glutathione S-transferase 3 like 1): enables, IBA
- Ptges (prostaglandin E synthase): enables, IEA; ISS; ISO

Genes annotated directly: enables, IEA; ISS; IBA; ISO (5):
Gsto1, Gstp1, Lancl1, Gsto2, Gstm4

Genes annotated directly: enables, IEA (7):
AC097845.1, Gstm6, ENSRNOG00000069867, Gsta3l1, Gstm3, Gstt3, Gsta4l1

Shown not to apply (3):
- Clic2 (CLIC family member 2): enables, ISO
- Mgst3 : enables, ISO
- Sh3bgrl3 (SH3 domain binding glutamate-rich protein like 3): enables, ISO

Identifier: GO:0004364
Synonyms: glutathione conjugation reaction
Parent terms: is a transferase activity, transferring alkyl or aryl (other than methyl) groups
